NAA40
Homo sapiens, miEAA, NPInter mature

microRNAs (15):
hsa-miR-1277-3p, hsa-miR-133a-3p, hsa-miR-133b, hsa-miR-151a-3p, hsa-miR-200b-5p, hsa-miR-200c-3p, hsa-miR-202-3p, hsa-miR-2115-3p, hsa-miR-219a-5p, hsa-miR-429, hsa-miR-452-3p, hsa-miR-4676-3p, hsa-miR-4782-5p, hsa-miR-708-3p, hsa-miR-892c-3p
